voltage-gated sodium channel complex
Homo sapiens, Gene Ontology annotations

A sodium channel in a cell membrane whose opening is governed by the membrane potential.

Identifier: GO:0001518
Synonyms: voltage gated sodium channel complex; voltage-dependent sodium channel complex; voltage-sensitive sodium channel complex
Parent terms: is a sodium channel complex; is a plasma membrane protein complex
Aspect: cellular component
Evidence codes: IBA biological aspect of ancestor; IC inferred by curator; IDA direct assay; IEA electronic annotation; IMP mutant phenotype; IPI physical interaction; ISS sequence or structural similarity; TAS traceable author statement

Genes annotated directly (18):
- SCN3B (sodium voltage-gated channel beta subunit 3): part of, IDA PMID:20042427; IDA PMID:21051419; TAS PMID:21895525; IDA PMID:24567321; 2 more
- SCN1A (sodium voltage-gated channel alpha subunit 1): part of, IEA; IBA
- SCN9A (sodium voltage-gated channel alpha subunit 9): part of, IPI PMID:30765606; IEA; IBA
- SCN2A (sodium voltage-gated channel alpha subunit 2): part of, IEA; ISS; IBA
- NALF1 (NALCN channel auxiliary factor 1): part of, IPI PMID:34929720
- SCN1B (sodium voltage-gated channel beta subunit 1): part of, IDA PMID:19808477; IDA PMID:21051419; IDA PMID:30190309; IPI PMID:30765606; 8 more
- SCN7A (sodium voltage-gated channel alpha subunit 7): part of, IEA; IBA
- UNC80 (unc-80 subunit of NALCN channel complex): part of, IPI PMID:34929720
- SCN5A (sodium voltage-gated channel alpha subunit 5): part of, IC PMID:14500339; IDA PMID:19808477; IDA PMID:20042427; IDA PMID:21051419; 3 more
- SCN8A (sodium voltage-gated channel alpha subunit 8): part of, IDA PMID:36696443; IDA PMID:36823201; IPI PMID:36823201; IC PMID:9828131; 2 more
- SCN4A (sodium voltage-gated channel alpha subunit 4): part of, IDA PMID:30190309; IEA; IBA
- SCN11A (sodium voltage-gated channel alpha subunit 11): part of, IEA; IBA
- SCN10A (sodium voltage-gated channel alpha subunit 10): part of, IDA PMID:9839820; IEA; IBA
- UNC79 (unc-79 subunit of NALCN channel complex): part of, IPI PMID:34929720
- NALCN (sodium leak channel, non-selective): part of, IPI PMID:34929720
- SCN2B (sodium voltage-gated channel beta subunit 2): part of, IDA PMID:19808477; IPI PMID:30765606; IDA PMID:35277491; IPI PMID:35277491; 4 more
- SCN3A (sodium voltage-gated channel alpha subunit 3): part of, IDA PMID:35277491; IPI PMID:35277491; IEA; IBA
- SCN4B (sodium voltage-gated channel beta subunit 4): part of, IDA PMID:12930796; IDA PMID:17592081; IMP PMID:24297919; IBA
